establishment of protein localization to vacuole
Mus musculus, Gene Ontology annotations

The directed movement of a protein to a specific location in a vacuole.

Identifier: GO:0072666
Synonyms: establishment of protein localisation to vacuole
Parent terms: is a establishment of protein localization to organelle
Child terms with annotated genes: protein targeting to vacuole (54); protein transport to vacuole involved in ubiquitin-dependent protein catabolic process via the multivesicular body sorting pathway (6); neurotransmitter receptor transport, postsynaptic endosome to lysosome (2)
Aspect: biological process
Evidence codes: IDA direct assay

Genes annotated directly (1):
- Tnfaip3 (tumor necrosis factor, alpha-induced protein 3): acts upstream of or within, IDA PMID:18952128

Further genes annotated to more specific terms (60):
Ap3b1, Ap3d1, Ap4m1, Ate1, Atg14, Becn1, Clu, Gcc2, Gga3, Gnptab, Hdac6, Hgs, Hspa8, Igf2r, Igtp, Irgm1, Irgm2, Kat5, Kcmf1, Lamp2, Laptm5, Lhcgr, Lypla1, Lyset, M6pr,
Mon1a, Mon1b, Mon2, Nbr1, Ncoa4, Ndp, Nedd4, Pik3c3, Pik3r4, Ptpn23, Rab7, Scarb2, Smurf1, Snf8, Snx16, Sorl1, Sort1, Sqstm1, Stam, Ubr4, Vps25, Vps28, Vps36, Vps37a, Vps37b,
Vps37c, Vps37d, Vps41, Vps4a, Vps53, Vps54, Vps8, Zdhhc12, Zdhhc19, Zfyve16
